Organism: Bos taurus
Source: Gene Ontology annotations
Aspect: biological process
Evidence codes: IEA electronic annotation; ISS sequence or structural similarity

Genes annotated directly (2):
- SLC43A2 (solute carrier family 43 member 2): involved in, IEA; ISS
- SLCO3A1 (solute carrier organic anion transporter family member 3A1): involved in, IEA; ISS

GO term: phenylalanine transport
The directed movement of phenylalanine, 2-amino-3-phenylpropanoic acid, into, out of or within a cell, or between cells, by means of some agent such as a transporter or pore.
Identifier: GO:0015823
Parent terms: is a carboxylic acid transport; is a nitrogen compound transport
